Myxoid subcutaneous tumors
Homo sapiens, Human Phenotype Ontology gene annotations

Identifier: HP:0006769
Synonyms: Myxoid subcutaneous tumours
Parent terms: is a Neoplasm of the skin

Genes with this phenotype in their diseases (1):
- PRKAR1A (protein kinase cAMP-dependent type I regulatory subunit alpha): Carney complex, type 1 (OMIM:160980)
